Organism: Homo sapiens
Source: Harmonizome dataset DepMap CRISPR Gene Dependency
Set type: cell line
Association: gene-cell line associations by sensitivity of cell line to gene knockdown
Measurement: relative cell proliferation

Genes (259):
SLC1A3, PFKL, POTED, PRDM11, SLC25A11, VWDE, SCAMP3, SUCO, IL3, CEACAM16, HTATIP2, SLC1A5, SNX27, SLC25A33, ITGB3, CCDC61, SP9, OR4B1, GLUL, CALM3, TMED7, HOXD11, MADD, VEGFA, TMEM86A,
IFT70A, KCNA4, PRDX1, MYO9A, DNAJC5G, PHLDB3, PRX, TAPT1, C19orf47, TENT4A, COQ9, HNRNPAB, RIDA, PTGIR, CRACDL, PHKB, GSTM4, HDHD3, FAM110B, ITGA6, MPC2, PLCE1, CDH17, C2orf69, CASP7,
MYO18A, TMCO6, SIRT2, SLC43A3, NRCAM, TMEM14A, HOXD3, ABCB4, PROM2, SOX15, HCN1, PNMA8B, PLAUR, ATP1A4, DGKB, MAST1, NSMAF, MTIF2, PLEKHF2, TACSTD2, RBM3, CLUH, PGLS, NXPE3, CEP97,
LUM, NEK8, MUC7, DPEP3, GMFG, GLIPR2, NOTCH2, BBS2, DPRX, WHR1, PAK2, DEPDC7, FAHD2A, USP33, CXXC4, TTLL12, MYH11, MDH2, TRAPPC13, RNASE6, MFNG, CCDC51, CHDH, NTN3, SYNPR,
HOXD9, TLL2, IFT25, SSC5D, GRIK5, IRX6, OR51E1, COL11A1, KATNAL1, NECTIN4, WFDC6, CA8, NDUFV2, KCNC1, PRR14, NDUFAF7, TIMMDC1, ASB8, CRB2, ZNF334, OR1J2, IGSF22, BOD1L1, NME6, VTN,
CDR2L, ZNF704, ST6GAL2, COL17A1, DTWD2, ALKBH7, GOT2, RBP7, TNS2, ZNF836, PDHA1, TBC1D8, GLS2, C2, TSFM, TBX22, GRSF1, CYBB, TSSK6, LYRM9, AMPD2, SLFN11, ABCA1, PDE12, ZP3,
MRPS18C, RTN4, NDUFAF4, CCDC34, PYURF, CCDC124, OR4A5, EPB41L4A, TESK2, SDF2, COX14, LMNA, APOM, OR5I1, FAN1, ACCSL, IMPG2, C8orf88, NDUFC1, SPNS2, SLIRP, MIPEP, PDCL3, ING4, PAMR1,
PDP2, DHX30, SVIP, CCL24, PCDHGB4, ZNF558, LIN7C, NXF3, TIPARP, FOXN1, SEC62, NCOA4, TFF2, MTERF4, ZNF646, MRM1, SOCS7, GADD45GIP1, UXS1, TRMO, NDUFB11, CRTC1, OR4C12, CNOT11, UBE4A,
LHCGR, SUCLG2, TRAF4, HSD17B1, CYP2A13, DEFB131A, PRICKLE1, SLC25A51, SLC31A1, HOXD4, DYNC1LI1, NEURL2, IQCF1, CNNM2, TDRKH, LYSMD2, TEKT1, CLVS1, ARID4B, KLHL42, PC, PRKCA, NDUFA10, COX8A, SYCN,
PPP1R36, HTR2A, VPS36, C9orf152, ANO2, AMIGO1, CFDP1, ZNF506, COBL, GPAT2, PDHB, MOB3B, AFF3, ARID5A, FAM186B, RAPGEF1, DCAF17, SIRAL1, ZNF442, WDTC1, PDHX, TMTC2, SPTA1, RBM12B, EID3,
FAM178B, KIFAP3, RSRP1, GH2, DDX19A, CHST1, PDSS2, COA3, GRIP1

Gene list: JHH6
cell line derived from liver (Cancer Cell Line Encyclopedia)
Link: https://depmap.org/portal/cell_line/ACH-000217
